Phenotype: abnormal junctional epithelium morphology
Species: Mus musculus
Database: Mouse Genome Informatics, Mammalian Phenotype annotations of single-gene genotypes
Description: any structural anomaly of the collar-like band of non-keratinized squamous epithelium that attaches the gingival soft tissue to the tooth surface; the term epithelial attachment refers to the attachment apparatus, i.e. the internal basal lamina and hemidesmosomes, that connects the junctional epithelium (JE) to the tooth surface; in the initiation of periodontitis, JE detaches from the tooth surface and converts gradually, by sprouting laterally and migrating apically, to pathological pocket epithelium
Identifier: MP:0030516
Parent terms: is a abnormal gum epithelium morphology
Child terms with annotated genes: detached junctional epithelium (1)

Genes whose perturbation gives this phenotype (3):
- Dspp (dentin sialophosphoprotein): Dspp<tm1Kul>/Dspp<tm1Kul> PMID:22934831
- Cdkn1a (cyclin dependent kinase inhibitor 1A): Cdkn1a<tm1Tyj>/Cdkn1a<tm1Tyj> PMID:15154924
- Ibsp (integrin binding sialoprotein): Ibsp<tm1Jeau>/Ibsp<tm1Jeau> PMID:23183644
